NtrC-1 iModulon
Escherichia coli K-12 MG1655, iModulonDB, dataset precise1k

Regulator: RpoN and RpoS and NtrC
Function: Nitrogen assimilation, ammonium transport
Category: Uncharacterized
Overlap with the known regulon: precision 67%, recall 71%
Method: independent component analysis of an RNA expression compendium
Expression variance explained: 0.52%

Member genes:
- glnK (b0450): nitrogen regulator GlnK [Transcription]
- amtB (b0451): ammonia/ammonium transporter [Inorganic ion transport and metabolism]
- chaC (b1218): glutathione-specific gamma-glutamylcyclotransferase [Inorganic ion transport and metabolism]
- ddpF (b1483): putative D,D-dipeptide ABC transporter ATP-binding subunit DdpF [Inorganic ion transport and metabolism]
- ddpD (b1484): putative D,D-dipeptide ABC transporter ATP-binding subunit DdpD [Inorganic ion transport and metabolism]
- ddpC (b1485): putative D,D-dipeptide ABC transporter membrane subunit DdpC [Amino acid transport and metabolism]
- ddpB (b1486): putative D,D-dipeptide ABC transporter membrane subunit DdpB [Amino acid transport and metabolism]
- ddpA (b1487): putative D,D-dipeptide ABC transporter periplasmic binding protein [Amino acid transport and metabolism]
- ddpX (b1488): D-alanyl-D-alanine dipeptidase [Cell wall/membrane/envelope biogenesis]
- ynfM (b1596): putative transporter YnfM [Amino acid transport and metabolism]
- astE (b1744): succinylglutamate desuccinylase [Amino acid transport and metabolism]
- astB (b1745): N-succinylarginine dihydrolase [Amino acid transport and metabolism]
- astD (b1746): aldehyde dehydrogenase [Energy production and conversion]
- astA (b1747): arginine N-succinyltransferase [Amino acid transport and metabolism]
- astC (b1748): succinylornithine transaminase [Amino acid transport and metabolism]
- cbl (b1987): DNA-binding transcriptional activator Cbl [Transcription]
- patA (b3073): putrescine aminotransferase [Coenzyme transport and metabolism]
- cycA (b4208): serine/alanine/glycine/cycloserine:H(+)symporter [Amino acid transport and metabolism]
